Gene set: Follicular Thyroid Carcinoma
Species: Homo sapiens
Database: Harmonizome dataset DisGeNET Gene-Disease Associations
Description: A thyroid carcinoma that has_material_basis_in follicular cells. (Human Disease Ontology, DOID_3962)
Link: https://www.disgenet.org/browser/0/1/0/C0206682
Set type: disease
Association: gene-disease associations curated from genetic association studies
Measurement: genetic association by data aggregation from genome-wide association and other genetic association studies

Genes (272):
ABCB1, ABI3, ACACA, ACE, ACE2, ACTN4, AKT1, ANGPTL4, ANO5, ANPEP, ANXA2, APC, APLP2, APP, AQP7, AR, ATF7IP, ATM, BCAM, BMAL1, BMS1, BNIP3, BRAF, BRCA1, BSG,
BUB1, BUB1B, BUB3, C1D, CAD, CAV1, CAV2, CAVIN2, CCDC6, CCL15, CCN2, CCND2, CD274, CD44, CD68, CDK5R1, CDKN1B, CDKN1C, CDKN2A, CDKN2B, CEACAM5, CGA, CHEK2, CIB1, CLDN1,
CLDN4, CLDN7, COL18A1, CORO1A, CRY2, CTNNB1, CXCL12, CXCL8, CXCR1, CYP24A1, CYP27B1, CYP2R1, DCTN4, DICER1, DIO1, DIO2, DIRAS3, DLL1, DPEP1, DPP4, DUOX1, DUOX2, DUSP5, E2F1, EGF,
EGFR, ENPP2, ERBB2, ERCC1, ESR2, ETS1, ETV6, EVPL, EZH2, EZR, F9, FBN1, FCGBP, FGF2, FGFR4, FHIT, FLT1, FLT3, FOLH1, FOSB, FOXE1, FOXO3, FZD1, GDF10, GDF15,
GJB2, GOT2, GPC3, GPER1, GTF2H1, H2AX, HABP2, HGF, HIF1A, HIPK2, HLA-G, HMBS, HMGA2, HRAS, HSP90AA1, HSPA9, HTRA1, HTRA3, ICAM1, IDH1, IDH2, IGF1R, IGFBP6, IGFBP7, IL13RA2,
IL1A, IL1B, IL6, INS, INSL3, IQGAP1, IRAK1, ITGA6, ITGAV, IYD, KDR, KHDRBS1, KL, KLB, KLLN, KRAS, LGALS3, LIMD2, MADD, MAPK3, MIB1, MINPP1, MKI67, MMP1, MMP2,
MMP9, MRO, MRPL28, MT1G, MT1M, MTOR, NCAM1, NIBAN1, NKX2-1, NME1, NNMT, NOTCH1, NOTCH3, NR4A1, NRAS, NTHL1, NTRK1, NUP62, NUPR1, NXT1, OGFR, OGG1, OGN, PA2G4, PAX8,
PCSK2, PDPN, PER2, PHB1, PIK3CA, PIK3CB, PIK3CD, PIK3CG, PLG, POSTN, PPARG, PRKAR1A, PRKCA, PRKCB, PROX1, PRRT2, PSMB6, PTCH1, PTEN, PTGES3, PTGS2, PTK2, QPRT, RAB23, RAB40B,
RAP1A, RAP1B, RAPGEF3, RAPGEF4, RARA, RASAL1, RASSF1, RASSF5, RET, RPH3AL, RRAS, RRM2, S100A10, SCARB1, SCT, SDHB, SDHC, SDHD, SEC23B, SERPINB5, SERPINE1, SGSM3, SLC2A1, SLC2A3, SLC5A5,
SMG1, SOD2, SOSTDC1, SPHK1, SPINT1, SPINT2, SQSTM1, SRGAP1, SRY, SST, ST6GAL2, ST6GALNAC2, ST6GALNAC4, ST8SIA4, STC1, STK11, STT3A, SUB1, TAF1, TAS2R38, TBC1D9, TERT, TFF3, TG, TGFB1,
THBS1, THRB, TICAM1, TIE1, TMED10, TNC, TNF, TNFSF10, TP53, TPCN1, TPM3, TPT1, TSHR, TSHZ1, TXNRD2, UTS2R, VDR, VEGFA, VEGFC, VIM, XIAP, YY1
